Disease: Knobloch Syndrome Type II
Species: Homo sapiens
Database: Rat Genome Database disease ontology annotations
Identifier: DOID:9000127
Synonyms: KNO2; Knobloch Syndrome 2
Parent terms: is a Knobloch Syndrome
Evidence codes: IAGP association of genotype and phenotype

Genes annotated directly (1):
- PAK2 (p21 (RAC1) activated kinase 2): IAGP from OMIM; IAGP from ClinVar PMID:25741868
